Escherichia coli: curated Gene Ontology annotations
Source: UniProt-GOA
Evidence codes: EXP inferred from experiment; IDA direct assay; IGI genetic interaction; IMP mutant phenotype; IPI physical interaction; ISS sequence or structural similarity; NAS non-traceable author statement

2,5-didehydrogluconate reductase activity (molecular function, GO:0050580)
- dkgA (Methylglyoxal reductase DkgA): enables, IGI with UniProtKB:E2D2R2 PMID:19429550

3',3'-cyclic GMP-AMP synthase activity (molecular function, GO:0140701)
- dncV (Cyclic GMP-AMP synthase): enables, IDA PMID:30837338

5'-3' DNA helicase activity (molecular function, GO:0043139)
- traI (Multifunctional conjugation protein TraI): enables, ISS; enables, EXP PMID:14506243

5-carboxymethyl-2-hydroxymuconic-semialdehyde dehydrogenase (NAD+) activity (molecular function, GO:0018480)
- hpcC (5-carboxymethyl-2-hydroxymuconate semialdehyde dehydrogenase): enables, EXP PMID:2656390

ABC-type phosphonate transporter activity (molecular function, GO:0015416)
- Phosphonate ABC transporter complex: enables, NAS PMID:1840580

ACP-dependent peptidyl-lysine N6-myristoyltransferase activity (molecular function, GO:0140769)
- hlyC (Protein-lysine myristoyltransferase HlyC): enables, EXP PMID:11695909; enables, EXP PMID:32461253; enables, ISS

ADP-riboxanase-[protein] activity (molecular function, GO:0140740)
- ospC3 (Arginine ADP-riboxanase OspC3): enables, IDA PMID:34671164

ATP binding (molecular function, GO:0005524)
- Phosphonate ABC transporter complex: enables, NAS PMID:1840580

ATP hydrolysis activity (molecular function, GO:0016887)
- traI: enables, ISS; enables, EXP PMID:14506243
- trwB (Type IV secretion system-coupling protein TrwB): enables, EXP PMID:20375020; enables, EXP PMID:15919815; enables, EXP PMID:17599913
- trwK (Type IV secretion system ATPase TrwK): enables, IDA PMID:18539740; enables, EXP PMID:23035111
- trwD (Type IV secretion system ATPase TrwD): enables, EXP PMID:11872717; enables, EXP PMID:26915347; enables, EXP PMID:9325277

ATPase-coupled transmembrane transporter activity (molecular function, GO:0042626)
- Phosphonate ABC transporter complex: enables, NAS PMID:1840580

DNA polymerase activity (molecular function, GO:0034061)
- ret (Retron Ec67 protein): enables, EXP PMID:2466573; enables, EXP PMID:7529762; enables, EXP PMID:1378431
- pi-polB (Primer-independent DNA polymerase PolB): enables, EXP PMID:29117562

DNA topoisomerase type II (double strand cut, ATP-hydrolyzing) inhibitor activity (molecular function, GO:0008657)
- parE (Toxin ParE): enables, IDA PMID:12010492

GTPase activity (molecular function, GO:0003924)
- ftsZ (Tubulin/FtsZ 2-layer sandwich domain-containing protein): enables, IMP PMID:1528267

L-lysine 6-monooxygenase (NADPH) activity (molecular function, GO:0047091)
- iucD (L-lysine N6-monooxygenase): enables, IMP PMID:2935523

N-acetylgalactosaminide beta-1,3-galactosyltransferase activity (molecular function, GO:0016263)
- wbnJ (O-antigen biosynthesis glycosyltransferase WbnJ): enables, EXP PMID:20418877; enables, EXP PMID:15713070

N6-hydroxylysine O-acetyltransferase activity (molecular function, GO:0050133)
- iucB (N(6)-hydroxylysine O-acetyltransferase): enables, IMP PMID:2935523

NAD binding (molecular function, GO:0051287)
- ugd (UDP-glucose 6-dehydrogenase): enables, ISS
- kfiD (UDP-glucose 6-dehydrogenase): enables, ISS

NADH binding (molecular function, GO:0070404)
- fcf1 (dTDP-4-dehydro-6-deoxyglucose reductase): enables, IDA PMID:19019146

NADPH binding (molecular function, GO:0070402)
- fcf1: enables, IDA PMID:19019146

UDP-glucose 6-dehydrogenase activity (molecular function, GO:0003979)
- ugd: enables, ISS
- kfiD: enables, ISS

aerobactin synthase activity (molecular function, GO:0050565)
- iucA (N(2)-citryl-N(6)-acetyl-N(6)-hydroxylysine synthase): enables, IMP PMID:3087960
- iucC (Aerobactin synthase): enables, IMP PMID:3087960

aminoglycoside 2''-nucleotidyltransferase activity (molecular function, GO:0008871)
- aadB (2''-aminoglycoside nucleotidyltransferase): enables, ISS

arsenate reductase (glutaredoxin) activity (molecular function, GO:0008794)
- arsC (Arsenate reductase): enables, ISS; enables, EXP PMID:8003492; enables, EXP PMID:7577935

beta-lactamase activity (molecular function, GO:0008800)
- OXA-1 (Beta-lactamase OXA-1): enables, EXP PMID:19485421; enables, EXP PMID:20086146; enables, EXP PMID:11353602
- bla (Beta-lactamase CTX-M-14): enables, IDA PMID:15155242; enables, EXP PMID:1633193; enables, EXP PMID:21730121
- blaNDM-8 (beta-lactamase): enables, IDA PMID:23459485
- VIM-2 (Metallo-beta-lactamase VIM-2): enables, EXP PMID:31744917; enables, EXP PMID:20498317; enables, EXP PMID:24965651

channel activity (molecular function, GO:0015267)
- hlyA (Hemolysin, chromosomal): enables, IDA PMID:2121650

cytidylate cyclase activity (molecular function, GO:0047805)
- pycC (Cytidylate cyclase): enables, EXP PMID:34644530

dTDP-4-dehydro-6-deoxyglucose reductase activity (molecular function, GO:0050573)
- fcf1: enables, IDA PMID:19019146

dTDP-4-dehydrorhamnose reductase activity (molecular function, GO:0008831)
- rfbD (dTDP-4-dehydrorhamnose reductase): enables, ISS

dTDP-glucose 4,6-dehydratase activity (molecular function, GO:0008460)
- rfbB (dTDP-glucose 4,6-dehydratase): enables, ISS
- rmlB (dTDP-glucose 4,6-dehydratase): enables, EXP PMID:19019146

dihydropteroate synthase activity (molecular function, GO:0004156)
- sul3 (Dihydropteroate synthase type-3): enables, EXP PMID:37419898
- sul1 (Dihydropteroate synthase type-1): enables, EXP PMID:37419898
- sul2 (Dihydropteroate synthase type-2): enables, EXP PMID:37419898

endonuclease activity (molecular function, GO:0004519)
- col (Colicin-E9): enables, IDA PMID:12054823

fatty acid binding (molecular function, GO:0005504)
- rns (DNA-binding dual transcriptional regulator Rns): enables, IDA PMID:34341412

glucose-1-phosphate thymidylyltransferase activity (molecular function, GO:0008879)
- rmlA (Glucose-1-phosphate thymidylyltransferase): enables, IDA PMID:7559340

glucosyltransferase activity (molecular function, GO:0046527)
- wclY (O-antigen biosynthesis glycosyltransferase WclY): enables, IDA PMID:21968437; enables, IDA PMID:32421169

glycosyltransferase activity (molecular function, GO:0016757)
- aah (Autotransporter heptosyltransferase Aah): enables, IDA PMID:16484190
- wclY: enables, IDA PMID:32421169; enables, IDA PMID:21968437

heme binding (molecular function, GO:0020037)
- hlyC: enables, IDA (directly negatively regulates peptidyl-lysine N6-myristoyltransferase activity) PMID:29908817

identical protein binding (molecular function, GO:0042802)
- subB (Subtilase cytotoxin subunit B): enables, IPI with UniProtKB:Q3ZTX8 PMID:18971931
- korB (Transcriptional repressor protein KorB): enables, IMP PMID:20200158
- traB (CagE TrbE VirB component of type IV transporter system central domain-containing protein): enables, IPI with UniProtKB:Q0ZKR5 PMID:20172994
- eco29kIR (Type II restriction enzyme Eco29kI): enables, IPI with UniProtKB:Q46944 PMID:20800503
- trwB: enables, IPI with UniProtKB:Q04230 PMID:11214325; enables, IPI with UniProtKB:Q04230 PMID:20363945
- mccF (Microcin C7 self-immunity protein MccF): enables, IPI with UniProtKB:Q47511 PMID:22388748
- papC (Outer membrane usher protein PapC): enables, IPI with UniProtKB:P07110 PMID:19380723
- eibD (Immunoglobulin-binding protein EibD): enables, IPI with UniProtKB:Q9MCI8 PMID:21742268
- parM (Plasmid segregation protein ParM): enables, IPI with UniProtKB:P11904 PMID:17873883; enables, IPI with UniProtKB:P11904 PMID:19748346; enables, IPI with UniProtKB:P11904 PMID:25915019
- parA (Plasmid partition protein A): enables, IPI with UniProtKB:P07620 PMID:19461582
- rop (Regulatory protein rop): enables, IPI with UniProtKB:P03051 PMID:19506258

intramolecular transferase activity (molecular function, GO:0016866)
- fcf2 (dTDP-fucopyranose mutase): enables, IDA PMID:19019146

lipid binding (molecular function, GO:0008289)
- hlyA: enables, EXP PMID:7703231

lipopolysaccharide glucosyltransferase I activity (molecular function, GO:0008919)
- waaJ (Lipopolysaccharide 1,2-glucosyltransferase): enables, EXP PMID:17090541; enables, EXP PMID:17631498

magnesium ion binding (molecular function, GO:0000287)
- rmlA: enables, ISS

molecular adaptor activity (molecular function, GO:0060090)
- P43528 (Heat-labile enterotoxin IIB, A chain): enables, EXP PMID:8805549

monosaccharide binding (molecular function, GO:0048029)
- fcf2: enables, IDA PMID:19019146
- fcf1: enables, IDA PMID:19019146

peptidyl-lysine N6-myristoyltransferase activity (molecular function, GO:0018030)
- hlyC: enables, IDA (has input UniProtKB:P08715; directly positively regulates hemolysis in another organism) PMID:11695909; enables, IDA (has input UniProtKB:P08715; directly positively regulates hemolysis in another organism) PMID:32461253

phosphogluconate dehydrogenase (decarboxylating) activity (molecular function, GO:0004616)
- gnd (6-phosphogluconate dehydrogenase, decarboxylating): enables, ISS

protein binding (molecular function, GO:0005515)
- espP (Serine protease EspP): enables, IPI with UniProtKB:P0A8Z3 PMID:16294310
- trfB (TrfB transcriptional repressor protein): enables, IPI with UniProtKB:P07674 PMID:19019158
- trwM (Type IV secretion system protein TrwM): enables, IPI with UniProtKB:O50330 PMID:24670658; enables, IPI with UniProtKB:O50337 PMID:24670658
- mccB (THIF-type NAD/FAD binding fold domain-containing protein): enables, IPI with UniProtKB:Q47505 PMID:19494832
- imm (Colicin-E2 immunity protein): enables, IPI with UniProtKB:P00646 PMID:10986462; enables, IPI with UniProtKB:P00646 PMID:11741540; enables, IPI with UniProtKB:Q47112 PMID:10368275
- col: enables, IPI with UniProtKB:P13479 PMID:10966813; enables, IPI with UniProtKB:P0A855 PMID:16894158; enables, IPI with UniProtKB:P0A855 PMID:19696740
- trwG (Type IV secretion system protein TrwG): enables, IPI with UniProtKB:O50337 PMID:24670658
- ecxB (ECXB): enables, IPI with UniProtKB:Q8GAV4 PMID:24095060
- parD (Antitoxin ParD): enables, IPI with UniProtKB:Q79EC5 PMID:8631720
- escI (ST20 protein): enables, IPI with UniProtKB:O52142 PMID:22923600
- cda (Colicin-D): enables, IPI with UniProtKB:P11899 PMID:15014439; enables, IPI with UniProtKB:P11899 PMID:15336558
- traF (TraF protein): enables, IPI with UniProtKB:Q46704 PMID:23511972
- korB: enables, IPI with UniProtKB:P03052 PMID:19019158
- trwE (Type IV secretion system protein TrwE): enables, IPI with UniProtKB:O50329 PMID:24670658; enables, IPI with UniProtKB:O50331 PMID:24670658; enables, IPI with UniProtKB:O50333 PMID:24670658
- mccA (Microcin C7): enables, IPI with UniProtKB:Q47506 PMID:19494832
- papD (Chaperone protein PapD): enables, IPI with UniProtKB:P08407 PMID:12437927; enables, IPI with UniProtKB:P08407 PMID:18728178; enables, IPI with UniProtKB:P08408 PMID:18728178
- etpA (Filamentous haemagglutinin FhaB/tRNA nuclease CdiA-like TPS domain-containing protein): enables, IPI with UniProtKB:P04949 PMID:19060885
- mbeA (DNA relaxase MbeA): enables, IPI with UniProtKB:P13657 PMID:22449962
- prsA (PRS fimbrial major pilin protein): enables, IPI with UniProtKB:P75869 PMID:15690043
- mcjA (Microcin J25): enables, IPI with UniProtKB:P06971 PMID:24705590
- D3G36_10545 (Type III secretion system LEE needle length regulator EscP): enables, IPI with UniProtKB:B7UM90 PMID:22923600; enables, IPI with UniProtKB:B7UMB8 PMID:22923600; enables, IPI with UniProtKB:P21244 PMID:22923600
- bla: enables, IPI with UniProtKB:P35804 PMID:11573088; enables, IPI with UniProtKB:P35804 PMID:15618400
- mbeC (Mobilization protein MbeC): enables, IPI with UniProtKB:P13658 PMID:22449962
- trwI (Type IV secretion system protein TrwI): enables, IPI with UniProtKB:O50337 PMID:24670658
- papE (Fimbrial protein PapE): enables, IPI with UniProtKB:P15319 PMID:12437927; enables, IPI with UniProtKB:P15319 PMID:18728178
- ecxA (ECXA): enables, IPI with UniProtKB:Q8GAV3 PMID:24095060
- ceaC (Colicin E3): enables, IPI with UniProtKB:P02984 PMID:10986462; enables, IPI with UniProtKB:P02984 PMID:11741540
- gspI (Type II secretion system protein I): enables, IPI with UniProtKB:Q8VRM4 PMID:18438417
- trwK: enables, IPI with UniProtKB:O50329 PMID:24670658
- fimA (Fimbrial-type adhesion domain-containing protein): enables, IPI with UniProtKB:P31697 PMID:16767077
- cdi (Colicin-D immunity protein): enables, IPI with UniProtKB:P17998 PMID:15014439; enables, IPI with UniProtKB:P17998 PMID:15336558
- papGI (Fimbrial adhesin PapGI): enables, IPI with UniProtKB:P15319 PMID:18728178
- Q9R8E4 (IpaB/EvcA family protein): enables, IPI with UniProtKB:P60953-2 PMID:19620963
- tnsE (Transposon Tn7 transposition protein TnsE): enables, IPI with UniProtKB:P0A988 PMID:19703395
- colE7 (Colicin-E7): enables, IPI with UniProtKB:Q03708 PMID:10368275; enables, IPI with UniProtKB:Q03708 PMID:12441392; enables, IPI with UniProtKB:Q03708 PMID:15034550
- gspJ (General secretion pathway protein GspJ): enables, IPI with UniProtKB:Q8VPC3 PMID:18438417
- parE: enables, IPI with UniProtKB:P22995 PMID:8631720
- papF (Fimbrial adapter PapF): enables, IPI with UniProtKB:P15319 PMID:18728178; enables, IPI with UniProtKB:P15319 PMID:19000824
- sepZ (SepZ protein): enables, IPI with UniProtKB:P07900, UniProtKB:P08195, UniProtKB:P08238, UniProtKB:P62979 PMID:20374249; enables, IPI with UniProtKB:P08195 PMID:20374249; enables, IPI with UniProtKB:P08962 PMID:20374249
- espB (EspB): enables, IPI with UniProtKB:P01009 PMID:15271889
- trwJ (Type IV secretion system protein TrwJ): enables, IPI with UniProtKB:O50337 PMID:24670658
- cna (Colicin-N): enables, IPI with UniProtKB:P02931 PMID:18334212; enables, IPI with UniProtKB:P19934 PMID:12679333; enables, IPI with UniProtKB:P19934 PMID:15004032
- traO (TraO protein): enables, IPI with UniProtKB:Q46705 PMID:23511972

protein domain specific binding (molecular function, GO:0019904)
- col: enables, IPI with UniProtKB:P13479 PMID:12054823
- imm: enables, IPI with UniProtKB:P09883 PMID:12054823

protein homodimerization activity (molecular function, GO:0042803)
- parD: enables, IDA PMID:8262949
- parE: enables, IDA PMID:8631720
- rns: enables, IDA PMID:34341412

protein-glutamine glutaminase activity (molecular function, GO:0050568)
- cif (Protein-glutamine deamidase Cif): enables, IDA (has input UniProtKB:Q15843; part of protein deamination; negatively regulates protein polyubiquitination; negatively regulates proteasome-mediated ubiquitin-dependent protein catabolic process) PMID:23589306; enables, IDA (has input UniProtKB:Q15843; part of protein deamination; part of symbiont-mediated perturbation of host cell cycle progression; negatively regulates protein polyubiquitination; negatively regulates proteasome-mediated ubiquitin-dependent protein catabolic process) PMID:20688984

sequence-specific DNA binding (molecular function, GO:0043565)
- parD: enables, IDA PMID:8262949

serine-type endopeptidase activity (molecular function, GO:0004252)
- subA (Subtilase cytotoxin subunit A): enables, IMP PMID:15226357

sialic acid binding (molecular function, GO:0033691)
- subB: enables, IDA PMID:18971931

siderophore uptake transmembrane transporter activity (molecular function, GO:0015344)
- iutA (Ferric aerobactin receptor): enables, IDA PMID:7042696

site-specific DNA-methyltransferase (adenine-specific) activity (molecular function, GO:0009007)
- hsdM (Type I restriction enzyme EcoR124I/EcoR124II methylase subunit): enables, ISS; enables, EXP PMID:32483229
- eco57IBM (Type II methyltransferase M.Eco57I): enables, EXP PMID:1334260
- eco57IR (Type II restriction enzyme and methyltransferase RM.Eco57I): enables, EXP PMID:1334260

structural constituent of ribosome (molecular function, GO:0003735)
- rpsC (Small ribosomal subunit protein uS3): enables, IDA PMID:6751823
- rpsT (Small ribosomal subunit protein bS20): enables, IDA PMID:6751823
- rpsQ (Small ribosomal subunit protein uS17): enables, IDA PMID:6751823
- rpsL (Small ribosomal subunit protein uS12): enables, IDA PMID:6751823
- rpsE (Small ribosomal subunit protein uS5): enables, IDA PMID:6751823
- rpsR (Small ribosomal subunit protein bS18): enables, IDA PMID:6751823
- rpsG (Small ribosomal subunit protein uS7): enables, IDA PMID:6751823
- rpsO (Small ribosomal subunit protein uS15): enables, IDA PMID:6751823
- rpsM (Small ribosomal subunit protein uS13): enables, IDA PMID:6751823
- rpsB (Small ribosomal subunit protein uS2): enables, IDA PMID:6751823
- rpsF (Small ribosomal subunit protein bS6): enables, IDA PMID:6751823
- rpsK (Small ribosomal subunit protein uS11): enables, IDA PMID:6751823
- rpsS (Small ribosomal subunit protein uS19): enables, IDA PMID:6751823
- rpsN (Small ribosomal subunit protein uS14): enables, IDA PMID:6751823
- rpsJ (Small ribosomal subunit protein uS10): enables, IDA PMID:6751823
- rpsH (Small ribosomal subunit protein uS8): enables, IDA PMID:6751823
- rpsI (Small ribosomal subunit protein uS9): enables, IDA PMID:6751823
- rpsP (Small ribosomal subunit protein bS16): enables, IDA PMID:6751823
- rpsU (Small ribosomal subunit protein bS21): enables, IDA PMID:6751823

toxin activity (molecular function, GO:0090729)
- cif: enables, IDA PMID:14651638; enables, IDA PMID:19308257; enables, IDA PMID:19225106
- Heat-labile enterotoxin IIB complex: enables, NAS PMID:8805549

toxin sequestering activity (molecular function, GO:0097351)
- parD: enables, IMP PMID:11786266
- ataR (DUF1778 domain-containing protein): enables, EXP PMID:30718814

transmembrane transporter binding (molecular function, GO:0044325)
- cea (Colicin-E1): enables, IPI with UniProtKB:P02930 PMID:15465872
- ceaC: enables, IPI with UniProtKB:P06129 PMID:15465872; enables, IPI with UniProtKB:P02931 PMID:15465872
- cna: enables, IPI with UniProtKB:P02931 PMID:15465872

transposase activity (molecular function, GO:0004803)
- tnsB (Transposon Tn7 transposition protein TnsB): enables, IDA PMID:10704304
- tnsA (Transposon Tn7 transposition protein TnsA): enables, IDA PMID:10704304

type I site-specific deoxyribonuclease activity (molecular function, GO:0009035)
- hsdR (Type I restriction enzyme EcoR124I/EcoR124II endonuclease subunit): enables, ISS; enables, EXP PMID:32483229
- prrD (Type I restriction enzyme EcoprrI endonuclease subunit): enables, ISS

type II site-specific deoxyribonuclease activity (molecular function, GO:0009036)
- ecoRIIR (Type II restriction enzyme EcoRII): enables, EXP PMID:2104830
- ecoRVR (Type II restriction enzyme EcoRV): enables, EXP PMID:1647200
- eco57IR: enables, EXP PMID:1334260
- ecoRIR (Type II restriction enzyme EcoRI): enables, EXP PMID:3024321

type III site-specific deoxyribonuclease activity (molecular function, GO:0015668)
- res (Type III restriction-modification enzyme EcoP15I Res subunit): enables, EXP PMID:11178902

Gram-negative-bacterium-type cell wall (cellular component, GO:0009276)
- wclY: located in, IDA PMID:32421169; located in, IMP PMID:21968437

cell outer membrane (cellular component, GO:0009279)
- trwE: located in, EXP PMID:38886579; located in, EXP PMID:35732732
- trwF (Type IV secretion system protein TrwF): located in, EXP PMID:38886579
- eibA (Immunoglobulin-binding protein EibA): located in, EXP PMID:22155776
- aidA (Autotransporter adhesin AIDA-I): located in, EXP PMID:19398552; located in, EXP PMID:8899706; located in, EXP PMID:25211077
- eibD: located in, EXP PMID:22155776
- trwH (Type IV secretion system outer membrane lipoprotein TrwH): located in, EXP PMID:35732732
- eibC (Immunoglobulin-binding protein EibC): located in, EXP PMID:22155776

cell surface (cellular component, GO:0009986)
- eibA: located in, EXP PMID:22155776
- aidA: located in, EXP PMID:16788193
- eibD: located in, EXP PMID:22155776
- eibC: located in, EXP PMID:22155776

chromosome (cellular component, GO:0005694)
- tnsB: is active in, IDA PMID:10704304
- tnsA: is active in, IDA PMID:10704304

cytoplasm (cellular component, GO:0005737)
- traI: located in, ISS
- hlyC: located in, ISS
- rdcA (Regulator of diguanylate cyclase RdcA): located in, ISS
- aah: located in, EXP PMID:25211077

cytosolic small ribosomal subunit (cellular component, GO:0022627)
- rpsC: part of, IDA PMID:6751823
- rpsT: part of, IDA PMID:6751823
- rpsQ: part of, IDA PMID:6751823
- rpsL: part of, IDA PMID:6751823
- rpsE: part of, IDA PMID:6751823
- rpsR: part of, IDA PMID:6751823
- rpsG: part of, IDA PMID:6751823
- rpsO: part of, IDA PMID:6751823
- rpsM: part of, IDA PMID:6751823
- rpsB: part of, IDA PMID:6751823
- rpsF: part of, IDA PMID:6751823
- rpsK: part of, IDA PMID:6751823
- rpsS: part of, IDA PMID:6751823
- rpsN: part of, IDA PMID:6751823
- rpsJ: part of, IDA PMID:6751823
- rpsH: part of, IDA PMID:6751823
- rpsI: part of, IDA PMID:6751823
- rpsP: part of, IDA PMID:6751823
- rpsU: part of, IDA PMID:6751823

extracellular region (cellular component, GO:0005576)
- subA: located in, EXP PMID:15226357
- cif: located in, EXP PMID:15292151; located in, EXP PMID:20688984; located in, EXP PMID:19308257
- hlyA: located in, ISS; located in, EXP PMID:3894051; located in, IMP PMID:7703231
- bla: located in, ISS
- trwL (Type IV secretion system pilin protein TrwL): located in, EXP PMID:39002540; located in, EXP PMID:35732732
- mcnN (Microcin N): located in, EXP PMID:27190283; located in, EXP PMID:20979348
- ospC3: located in, ISS
- ceaC: located in, EXP PMID:4944624
- cdiA (Toxin CdiA): located in, NAS PMID:28351921
- papGIII (Fimbrial adhesin PapGIII): located in, ISS
- subB: located in, EXP PMID:15226357
- papGII (Fimbrial adhesin PapGII): located in, ISS

host cell cytoplasm (cellular component, GO:0030430)
- ospC3: located in, ISS

host cell endoplasmic reticulum lumen (cellular component, GO:0044166)
- subA: located in, IMP PMID:17024087
- subB: located in, IMP PMID:17024087

host cell membrane (cellular component, GO:0033644)
- P43529 (Heat-labile enterotoxin IIB, B chain): located in, NAS PMID:8805549
- P43528: located in, NAS PMID:8805549
- sepZ: located in, IDA PMID:20374249
- Heat-labile enterotoxin IIB complex: located in, NAS PMID:8805549

host cell nucleus (cellular component, GO:0042025)
- cif: is active in, IDA PMID:20941356

membrane (cellular component, GO:0016020)
- Phosphonate ABC transporter complex: located in, NAS PMID:1840580

periplasmic space (cellular component, GO:0042597)
- OXA-1: located in, ISS
- papD: located in, EXP PMID:9351822
- VIM-2: located in, EXP PMID:31744917
- pcoC (Copper resistance protein C): located in, ISS
- trwN (Type IV secretion system protein TrwN): located in, ISS
- trwJ: located in, EXP PMID:38886579; located in, EXP PMID:35732732

pilus (cellular component, GO:0009289)
- trwL: located in, EXP PMID:39002540; located in, EXP PMID:35732732
- fimA: located in, ISS
- papGIII: located in, ISS
- papGII: located in, ISS

plasma membrane (cellular component, GO:0005886)
- wbdA (Serotype-specific mannosyltransferase WbdA): located in, ISS; located in, EXP PMID:19734145
- cscB (Sucrose permease): located in, EXP PMID:7535526
- trwM: located in, EXP PMID:38886579; located in, EXP PMID:35732732; located in, EXP PMID:28923826
- waaP (Lipopolysaccharide core heptose(I) kinase WaaP): located in, EXP PMID:11069912
- wbdD (O-antigen chain terminator bifunctional methyltransferase/kinase WbdD): located in, ISS; located in, EXP PMID:19734145
- trwG: located in, EXP PMID:38886579; located in, EXP PMID:35732732
- trwL: located in, ISS
- gspJ: located in, ISS
- trwE: located in, EXP PMID:23735543; located in, EXP PMID:38886579
- mcr2 (Phosphatidylethanolamine transferase Mcr-2): located in, ISS
- trwB: located in, EXP PMID:23735543; located in, EXP PMID:12244053; located in, EXP PMID:24016550
- pndA (Protein PndA): located in, ISS
- trwI: located in, EXP PMID:38886579; located in, EXP PMID:28923826; located in, EXP PMID:35732732
- gspI: located in, ISS
- trwK: located in, EXP PMID:35732732; located in, EXP PMID:38886579; located in, EXP PMID:28923826
- trwD: located in, EXP PMID:28923826
- mcr1 (Phosphatidylethanolamine transferase Mcr-1): located in, EXP PMID:27655155
- gdx (Guanidinium exporter): located in, ISS

protein-containing complex (cellular component, GO:0032991)
- col: part of, IDA PMID:12054823
- korB: part of, IMP PMID:20200158
- imm: part of, IDA PMID:12054823

DNA transposition (biological process, GO:0006313)
- tnsB: involved in, IDA PMID:10704304
- tnsA: involved in, IDA PMID:10704304

Gram-negative-bacterium-type cell outer membrane assembly (biological process, GO:0043165)
- wclY: involved in, IDA PMID:32421169; involved in, IMP PMID:21968437

O antigen biosynthetic process (biological process, GO:0009243)
- fcf2: involved in, IMP PMID:19019146
- wclY: involved in, IDA PMID:32421169; involved in, IMP PMID:21968437
- fcf1: involved in, IMP PMID:19019146

adhesion of symbiont to host cell surface via host glycoprotein (biological process, GO:0141025)
- aggA (AAF/I fimbrial subunit): involved in, EXP PMID:28588132

adhesion of symbiont to host cell surface via host membrane carbohydrate (biological process, GO:0141024)
- etpA: involved in, EXP PMID:27736776

aerobactin biosynthetic process (biological process, GO:0019270)
- iucB: involved in, IMP PMID:2935523
- iucA: involved in, IMP PMID:3087960
- iucD: involved in, IMP PMID:2935523
- iucC: involved in, IMP PMID:3087960

aerobactin transport (biological process, GO:0019271)
- iutA: involved in, IMP PMID:7042696

beta-lactam antibiotic catabolic process (biological process, GO:0030655)
- bla: involved in, IDA PMID:15155242

defense response to bacterium (biological process, GO:0042742)
- cea: involved in, IDA PMID:15465872
- ceaC: involved in, IDA PMID:15465872
- cna: involved in, IDA PMID:15465872

effector-mediated perturbation of host defenses by symbiont (biological process, GO:0140415)
- sepZ: involved in, IDA PMID:20374249

fucose biosynthetic process (biological process, GO:0042353)
- fcf2: involved in, IDA PMID:19019146
- fcf1: involved in, IDA PMID:19019146

hemolysis in another organism (biological process, GO:0044179)
- hlyA: involved in, IDA PMID:2121650

killing by virus of host cell by post-segregational killing (biological process, GO:0044696)
- hok (Small toxic polypeptide): involved in, IDA PMID:3019679

killing of cells of another organism (biological process, GO:0031640)
- eltB (Heat-labile enterotoxin B chain): involved in, IDA PMID:12595472

lipopolysaccharide biosynthetic process (biological process, GO:0009103)
- rfbB: involved in, ISS
- wclY: involved in, IDA PMID:32421169; involved in, IMP PMID:21968437
- rfbD: involved in, ISS

negative regulation of DNA-templated transcription (biological process, GO:0045892)
- parD: involved in, IDA PMID:1459960

organic phosphonate transport (biological process, GO:0015716)
- Phosphonate ABC transporter complex: involved in, NAS PMID:1840580

pentose-phosphate shunt (biological process, GO:0006098)
- gnd: involved in, ISS

plasmid partitioning (biological process, GO:0030541)
- parD: involved in, IGI PMID:1459960
- parE: involved in, IGI PMID:1459960

polysaccharide biosynthetic process (biological process, GO:0000271)
- rfbB: involved in, ISS
- rfbD: involved in, ISS
- rmlA: involved in, IDA PMID:7559340

protein heterotetramerization (biological process, GO:0051290)
- parD: involved in, IDA PMID:8631720
- parE: involved in, IDA PMID:8631720

protein secretion by the type I secretion system (biological process, GO:0030253)
- hlyD (Hemolysin secretion protein D, chromosomal): involved in, IDA PMID:7703231
- hlyA: involved in, IMP PMID:7703231

protein secretion by the type V secretion system (biological process, GO:0046819)
- eibA: involved in, IMP PMID:22155776
- eibD: involved in, IMP PMID:22155776
- eibC: involved in, IMP PMID:22155776

response to antibiotic (biological process, GO:0046677)
- bla: involved in, IDA PMID:15155242

ribosomal small subunit assembly (biological process, GO:0000028)
- rpsC: involved in, IDA PMID:6751823
- rpsT: involved in, IDA PMID:6751823
- rpsQ: involved in, IDA PMID:6751823
- rpsL: involved in, IDA PMID:6751823
- rpsE: involved in, IDA PMID:6751823
- rpsR: involved in, IDA PMID:6751823
- rpsG: involved in, IDA PMID:6751823
- rpsO: involved in, IDA PMID:6751823
- rpsM: involved in, IDA PMID:6751823
- rpsB: involved in, IDA PMID:6751823
- rpsF: involved in, IDA PMID:6751823
- rpsK: involved in, IDA PMID:6751823
- rpsS: involved in, IDA PMID:6751823
- rpsN: involved in, IDA PMID:6751823
- rpsJ: involved in, IDA PMID:6751823
- rpsH: involved in, IDA PMID:6751823
- rpsI: involved in, IDA PMID:6751823
- rpsP: involved in, IDA PMID:6751823
- rpsU: involved in, IDA PMID:6751823

symbiont-mediated activation of host signal transduction pathway via agonism of host cell surface receptor (biological process, GO:0141134)
- EAST1 (Enterotoxin 1): involved in, EXP PMID:27735786

symbiont-mediated inactivation of host ribosome (biological process, GO:0141130)
- stx1 (Shiga toxin 1): involved in, EXP PMID:1324134

symbiont-mediated perturbation of host cell cycle progression (biological process, GO:0044071)
- cif: involved in, IDA PMID:14651638; involved in, IDA PMID:19308257; involved in, IDA PMID:19225106

symbiont-mediated perturbation of host cell-cell junction (biological process, GO:0044067)
- cnf1 (Cytotoxic necrotizing factor 1): involved in, EXP PMID:11093933
